Organism: Homo sapiens
Source: Human Reference Atlas ASCT+B tables
Organ: bone marrow
References: https://www.panglaodb.se/markers.html?cell_type=%27Endothelial%20cells%27; https://www.nature.com/articles/s41586-021-03929-x; https://onlinelibrary.wiley.com/doi/epdf/10.1002/art.34434

Gene markers (3):
CXCL12, LEPR, ANGPT1

Protein markers (3):
Nestin, PDGFRB, SCF (Stem Cell Factor)

Cell type: Mesenchymal stromal cells (MSC), bone marrow
Located in: Bone marrow
